Organism: Homo sapiens
Source: Enrichr library GTEx Tissues V8 2023
Set type: genes expressed above or below average in a tissue or tissue sample
Resource: https://gtexportal.org/home/

Up-regulated or higher (100):
- KCNQ4 (potassium voltage-gated channel subfamily Q member 4)
- WLS (Wnt ligand secretion mediator)
- HOXA4 (homeobox A4)
- LPP (LIM domain containing preferred translocation partner in lipoma)
- S1PR3 (sphingosine-1-phosphate receptor 3)
- JPH2 (junctophilin 2)
- ACTN1 (actinin alpha 1)
- RBPMS (RNA binding protein, mRNA processing factor)
- KIAA0753 (KIAA0753)
- ABCC1 (ATP binding cassette subfamily C member 1 (ABCC1 blood group))
- GIPC3 (GIPC PDZ domain containing family member 3)
- CSRP1 (cysteine and glycine rich protein 1)
- LSM11 (LSM11, U7 small nuclear RNA associated)
- KCNMB1 (potassium calcium-activated channel subfamily M regulatory beta subunit 1)
- ARSB (arylsulfatase B)
- HDAC9 (histone deacetylase 9)
- RGMB (repulsive guidance molecule BMP co-receptor b)
- DHX35 (DEAH-box helicase 35)
- SYNM (synemin)
- ADCY5 (adenylate cyclase 5)
- SORBS1 (sorbin and SH3 domain containing 1)
- CCDC69 (coiled-coil domain containing 69)
- LHCGR (luteinizing hormone/choriogonadotropin receptor)
- CACNA1H (calcium voltage-gated channel subunit alpha1 H)
- KANK2 (KN motif and ankyrin repeat domains 2)
- CNTNAP3B (contactin associated protein family member 3B)
- TPBG (trophoblast glycoprotein)
- SEMA3E (semaphorin 3E)
- ARHGEF26 (Rho guanine nucleotide exchange factor 26)
- CNTNAP3 (contactin associated protein family member 3)
- COL4A5 (collagen type IV alpha 5 chain)
- INPP5A (inositol polyphosphate-5-phosphatase A)
- CST5 (cystatin D)
- SYDE2 (synapse defective Rho GTPase homolog 2)
- EPHA7 (EPH receptor A7)
- SCUBE1 (signal peptide, CUB domain and EGF like domain containing 1)
- RARB (retinoic acid receptor beta)
- PRUNE2 (prune homolog 2 with BCH domain)
- FBXO30 (F-box protein 30)
- SRF (serum response factor)
- SYNPO2 (synaptopodin 2)
- KITLG (KIT ligand)
- PARVA (parvin alpha)
- SEMA3A (semaphorin 3A)
- SLC2A12 (solute carrier family 2 member 12)
- FLNA (filamin A)
- TTC23 (tetratricopeptide repeat domain 23)
- ALKAL1 (ALK and LTK ligand 1)
- CYSLTR1 (cysteinyl leukotriene receptor 1)
- FOXP1 (forkhead box P1)
- TEAD3 (TEA domain transcription factor 3)
- MYL9 (myosin light chain 9)
- COL4A6 (collagen type IV alpha 6 chain)
- CACNB2 (calcium voltage-gated channel auxiliary subunit beta 2)
- PYGB (glycogen phosphorylase B)
- SLITRK3 (SLIT and NTRK like family member 3)
- SLC27A6 (solute carrier family 27 member 6)
- FOXF2 (forkhead box F2)
- HPSE2 (heparanase 2 (inactive))
- NRP2 (neuropilin 2)
- DPYSL3 (dihydropyrimidinase like 3)
- OCRL (OCRL inositol polyphosphate-5-phosphatase)
- DGKG (diacylglycerol kinase gamma)
- SGMS2 (sphingomyelin synthase 2)
- CHRM3 (cholinergic receptor muscarinic 3)
- NTN1 (netrin 1)
- PALLD (palladin, cytoskeletal associated protein)
- ITGA1 (integrin subunit alpha 1)
- AARD (alanine and arginine rich domain containing protein)
- NKX6-1 (NK6 homeobox 1)
- BTC (betacellulin)
- STON1 (stonin 1)
- DENND2A (DENN domain containing 2A)
- ADH5 (alcohol dehydrogenase 5 (class III), chi polypeptide)
- CALD1 (caldesmon 1)
- PPP1R12A (protein phosphatase 1 regulatory subunit 12A)
- ARHGAP10 (Rho GTPase activating protein 10)
- CNN1 (calponin 1)
- ANKS1A (ankyrin repeat and sterile alpha motif domain containing 1A)
- MYLK (myosin light chain kinase)
- FNBP1 (formin binding protein 1)
- MYH11 (myosin heavy chain 11)
- SACK1D (scaffolding CK1 anchoring protein D)
- PLEKHO1 (pleckstrin homology domain containing O1)
- NKD1 (NKD inhibitor of Wnt signaling pathway 1)
- HLF (HLF transcription factor, PAR bZIP family member)
- WWTR1 (WW domain containing transcription regulator 1)
- BCHE (butyrylcholinesterase)
- ADRB3 (adrenoceptor beta 3)
- TRPC6 (transient receptor potential cation channel subfamily C member 6)
- PPP1R12C (protein phosphatase 1 regulatory subunit 12C)
- SMTN (smoothelin)
- RGS2 (regulator of G protein signaling 2)
- GPC4 (glypican 4)
- ARMC9 (armadillo repeat containing 9)
- ANTXR2 (ANTXR cell adhesion molecule 2)
- DAAM2 (dishevelled associated activator of morphogenesis 2)
- PGM5 (phosphoglucomutase 5)
- ACTG2 (actin gamma 2, smooth muscle)
- ZNF503 (zinc finger protein 503)

Gene set: Esophagus - Muscularis Male 30-39
